Phenotype: Fair hair
Species: Homo sapiens
Database: Human Phenotype Ontology gene annotations
Description: A lesser degree of hair pigmentation than would otherwise be expected.
Identifier: HP:0002286
Synonyms: Blond hair; Fair hair color; Fair hair colour; Flaxen hair color; Flaxen hair colour; Light colored hair
Parent terms: is a Generalized hypopigmentation of hair

Genes with this phenotype in their diseases (19):
- ABCA2 (ATP binding cassette subfamily A member 2): intellectual developmental disorder with poor growth and with or without seizures or ataxia (OMIM:618808, 2/3)
- AP3B1 (adaptor related protein complex 3 subunit beta 1): Hermansky-Pudlak syndrome 2 (OMIM:608233, 1/1)
- BLOC1S5 (biogenesis of lysosomal organelles complex 1 subunit 5): Hermansky-Pudlak syndrome 11 (OMIM:619172, 2/2)
- DPP9 (dipeptidyl peptidase 9): hatipoglu immunodeficiency syndrome (OMIM:620331, 2/4)
- IFT140 (intraflagellar transport 140): short-rib thoracic dysplasia 9 with or without polydactyly (OMIM:266920, 1/1)
- KANSL1 (KAT8 regulatory NSL complex subunit 1): Koolen-de Vries syndrome (OMIM:610443, occasional)
- LPAR6 (lysophosphatidic acid receptor 6): hypotrichosis 8 (OMIM:278150)
- MOGS (mannosyl-oligosaccharide glucosidase): MOGS-CDG (ORPHA:79330, occasional)
- PAH (phenylalanine hydroxylase): phenylketonuria (OMIM:261600)
- PDE4D (phosphodiesterase 4D): acrodysostosis 2 with or without hormone resistance (OMIM:614613)
- PIGN (phosphatidylinositol glycan anchor biosynthesis class N): Multiple congenital anomalies-hypotonia-seizures syndrome (ORPHA:280633, occasional)
- RMRP (RNA component of mitochondrial RNA processing endoribonuclease): cartilage-hair hypoplasia (OMIM:250250, 81/87)
- SLC17A5 (solute carrier family 17 member 5): free sialic acid storage disease, infantile form (OMIM:269920)
- SLC24A5 (solute carrier family 24 member 5): oculocutaneous albinism type 6 (OMIM:113750, 1/1)
- TAFAZZIN (tafazzin, phospholipid-lysophospholipid transacylase): Barth syndrome (OMIM:302060, 1/1)
- TP63 (tumor protein p63): ADULT syndrome (OMIM:103285); ectrodactyly, ectodermal dysplasia, and cleft lip-palate syndrome 3 (OMIM:604292)
- UBE3A (ubiquitin protein ligase E3A): Angelman syndrome (OMIM:105830)
- UBR1 (ubiquitin protein ligase E3 component n-recognin 1): Johanson-Blizzard syndrome (OMIM:243800)
- ZFX (zinc finger protein X-linked): intellectual developmental disorder, X-linked, syndromic 37 (OMIM:301118, 3/18)
